Organism: Homo sapiens
Source: Probes & Drugs

Targets (5):
- CA1 (carbonic anhydrase 1): biochemical pActivity 7.4
- CA12 (carbonic anhydrase 12): biochemical pActivity 7.89
- CA2 (carbonic anhydrase 2): biochemical pActivity 8.3
- CA4 (carbonic anhydrase 4): biochemical pActivity 7.89
- CA9 (carbonic anhydrase 9): biochemical pActivity 7.75

Compound: PD186940
